Set: UBE2D4
Species: Homo sapiens
Database: Harmonizome dataset Pathway Commons Protein-Protein Interactions
Description: ubiquitin-conjugating enzyme E2D 4 (putative).  (NCBI Entrez Gene Database, 51619)
Link: http://www.ncbi.nlm.nih.gov/gene/51619
Set type: interacting protein
Association: protein-protein associations from low-throughput or high-throughput protein-protein interaction data
Measurement: association by data aggregation

Genes (101):
RNF5 UBE3C AMFR UHRF2 RNF181 RNF10 TRIM25 CADPS2 SMURF1 MYBL2 ARK2C TRIM8 DTX1 TRIM43 TRIM50 RNF166 TRAF7 RNF167 RMND5B DZIP3 RNF111 BFAR RNF11 UFL1 TRAF6
MKRN3 SNURF DTX2 RNF14 TRIM38 MAP3K1 XIAP TRIM10 RNF26 DTX3L UBTD1 WWP2 RNF38 ZNFX1 RNF25 RNF126 RING1 MARCHF3 SMURF2 MID1 RNF115 ZNRF1 RNF7 ITCH DTX3
MYLIP ALDH1A2 ZNRF4 RNF130 UBE3B MID2 RNF138 TRIM35 TRIM27 CHFR RBCK1 RNF103 MDM2 RNF125 RNF4 SIAH1 LRSAM1 RNF2 UFM1 NRF1 TOPORS TRIM3 MAGEA11 MGRN1 BIRC8
MIB1 RCHY1 TRIM5 RNF185 CARM1 TRIM2 WWP1 ARIH2 TRIM31 ZNRF2 TRIM17 UBE3A CNOT4 UBC PJA2 UBOX5 RLIM TRIM39 RFWD3 UBE4A TRIM45 RNF13 RNF150 RNF43 MUL1
RNF114
